MP:0004772 abnormal bile secretion
Mus musculus, Enrichr library MGI Mammalian Phenotype 2017

Set type: genes associated with a phenotype

Genes (10):
Cyp8b1, Abcc2, Scp2, Stard10, P2ry13, Nr1h4, Atp8b1, Pctp, Abcb4, Abcg5
